# endoplasmic reticulum-autophagosome adaptor activity

Organism: Homo sapiens
Source: Gene Ontology annotations
Aspect: molecular function
Evidence codes: IBA biological aspect of ancestor; IDA direct assay; IEA electronic annotation

The binding activity of a molecule that brings together an ER membrane and an autophagosome membrane during reticulophagy.

Genes annotated directly (4):
- BNIP3 (BCL2 interacting protein 3): enables, IDA PMID:22505714
- RETREG1 (reticulophagy regulator 1): enables, IEA
- RETREG2 (reticulophagy regulator family member 2): enables, IBA; IEA
- RETREG3 (reticulophagy regulator family member 3): enables, IEA

Identifier: GO:0140506
Synonyms: autophagosome-endoplasmic reticulum anchor; autophagosome-ER anchor; ER- autophagosome anchor
Parent terms: is a autophagosome-membrane adaptor activity; is a endoplasmic reticulum-organelle membrane tether activity
